KAT8 (lysine acetyltransferase 8) (part 3 of 4)
Homo sapiens, GTRD 20.06

Method: at least one ChIP-seq meta-cluster of the factor in the promoter, -1000 to +100 bp from the transcription start site

Bound genes, continued:
USP31 TRAPPC13 ENSG00000282988 ATP6V0D1 OGFOD3 PDAP1 ELP5 ENSG00000245281 NOP10 ENSG00000245904 GNAL CBX8 INTS15 RPL36A LRATD1 SNHG3 MGMT ENSG00000259467 TEFM MIR4795 ABCG5 LMCD1 POP7 DHX34 LRRC45
HNRNPD FAM186A NR4A1 ENSG00000235237 RBM42 CYB5R3 ESRRA MED25 PSMB6 TMEM44 ENSG00000230530 ENKD1 NAPG TIGD5 RNF126 FAUP4 RPL23A RTCA CCDC174 UTS2B PPP1CA ENSG00000271380 CSRP1-AS1 PPP2R5E MSANTD2
ELMOD2 RNPS1 ANKFY1 LIPT2-AS1 CNTROB ENSG00000271040 RSRP1 MMP14 AFTPH ANGPTL8 NUP214 MESD SF3B1 ENSG00000260213 CHD1L ENSG00000273654 FHL2 CYB5A MRNIP UFD1-AS1 DYNLRB2 MRGBP HCFC2 SURF1 ANKLE2
ENSG00000278922 TAMALIN PDLIM2 KCTD10 CDK2AP2 WDR5B-DT UBTF RNF13 PNPLA2 GINS1 AL139230.1 HPS6 WDR11-DT ENSG00000272410 RRP36 NXT1 ENSG00000266824 LOC124905119 GABARAPL2 HNRNPF EXOC5 CDK5 UGCG IQCC TRIM44
RBM41 TRAPPC6B MIR4421 DOP1A MATCAP1 ENSG00000240063 SUPT7L DNAH7 RGS20 MARCHF10 ENSG00000178636 NKAP ESYT1 MIS12 AL136141.1 HSF2BP ZNF252P-AS1 CCDC9 TIMM23 DYNLT3 CASP4 RECQL5 DSE KIF18B DBNL
TSN NUDT1 CABLES1 MAP3K11 SOCS3 TUBA1B PRKACA CALD1 SYT11 ACP3 RFX1 MALAT1 NT5DC1 TMEM123-DT LRGUK PRPF4 IRGQ ENSG00000265818 HS3ST2 CHERP DHX30 ZNF778-DT ERCC5 MAPKAPK3 ZNF326
SLC41A3 AC139530.1 MTHFSD AL136376.1 AL513211.1 DLD CCDC82 RNF43 SCOC PCGF5 MTG1 TOP3A USP54 KIF3B PRMT6 POLI ADISSP ENSG00000215154 LRRC1 LOC122526780 HAVCR2 ENSG00000282870 CCDC59 ENSG00000280331 OXA1L
SNORA13 IER3IP1 PET100 COPB1 UQCRB ZNF512 TBC1D5 MED15 ENSG00000258101 RNVU1-14 ENSG00000283563 PRR5-ARHGAP8 ZNF565 IL6R PRPF6 ACSM1 RIOX1 ITGB1BP1 DHX36 YTHDF3 ZDHHC17 UTP6 PPP6C AL731577.2 DIP2A
RFX2 ENSG00000270136 ENSG00000260806 AL160313.1 KCNH1 TYMS PHIP RRAS NUPR1 FGA ARSB RGS19 TTC4 LINC01426 BTG1 CDYL CLTB CCDC86 SNORA57 AL357314.1 AC114401.1 SCG3 LINC02028 ALPK2 PMFBP1
CYRIB SQLE-DT KHNYN BRWD3 SLC25A28 MORF4L1 SERPINC1 ENSG00000223478 TEX22 ENSG00000269026 TSPAN4 KCTD13 SNORA14B DDA1 BEND6 ENSG00000257221 ENSG00000228288 TM9SF1 DEPDC7 ZNF234 B3GALNT2 FAM86JP POMGNT2 BAMBI ENSG00000176912
GOLGA3 CXXC5 MORN2 GPHN ACACB TTC23L-AS1 PAQR9-AS1 ENSG00000268163 GPR35 TMEM65 HDAC8 ATP7B IZUMO4 POLE N4BP1 RNF227 ZFYVE21 SLC9B1 CWC22 LRMDA PSMD5 MLEC RNF11 LINC01399 ENSG00000256646
ATRX SOCS6 EXOSC3 SERPINA10 UBE4B IWS1 ACTR1B ZNF845 ERLIN1 AC026803.2 SAAL1 TMEM72-AS1 THUMPD2 ZNF827 ENSG00000262772 HMOX1 AL132711.1 PSMA1 CWF19L2 ZNF212 RBBP9 LPP-AS2 AC004771.4 ENSG00000257135 RABEP2
NOP14 KDM5B CCT6P1 MFSD11 AL354861.3 LINC01970 PPP5C CATSPER2P1 CKAP5 ENSG00000272752 C1GALT1C1L EXOSC10 AC074212.1 CRLF3 SLC25A51 TIMM17B EDC4 ENSG00000260498 PCDHGA3 ARPC3 ENSG00000267475 SYNDIG1L C2CD2L ALKBH4 ARHGAP11B-DT
ZNF620 ENSG00000225511 ENSG00000258285 MZT2A AP002478.2 HEATR5A MRPL20 ENSG00000271119 RPL18A TMEM69 SERPINA12 SPRYD3 KIDINS220 IQANK1 SHLD3 ENSG00000228432 NADSYN1 PPARD ATP13A1 LANCL2 DHX15 FHIP1A MORF4L2 NR6A1 ENSG00000225975
MYO5C IL5RA AC108134.2 RNU6-323P RNU5E-4P GDF9 LOC107984643 TTLL13 KCNG3 APPL1 PSPH YY1AP1 EIF1AY LINC01273 PSD2-AS1 TRIM27 ATP8A1 ZNF337 YLPM1 GGT1 PDF ENSG00000213486 TRAF7 CES2 WASHC2FP
TXNDC15 ZMYM2 CCDC126 QSOX1 ADAM29 ZSCAN9 SEC11A AKT2 TERC DNAH11 TXNIP KLHDC7A NDUFAF1 DOT1L MRPL2 BRSK2 AL358933.1 ENSG00000267477 DYNLL2-DT MCM5 AC135048.3 SLC25A14 GNPDA2 CBR3-AS1 SNX8
ENSG00000272933 PRKAR1A HADHA CAST AC127002.2 TMCC3 KATNB1 SNORA73B AC243547.2 PHAX AC008667.4 AL354813.1 KAT2A COX10 PARGP1 FADS1 P2RX6 IGSF23 MRPL17 ALDH3B1 NRAV SNAPC5 IFT140 PLEKHF2 PHOSPHO2
TRMU CCNL1 TARS1 SRP72P2 Vault-3 AL031274.1 CASTOR1 EAPP LHFPL5 AASDH TBC1D8-AS1 SMIM5 TBP ENSG00000274922 RMND1 GPHRA EIF5B ZNF695 ENSG00000206120 LONP1 FLVCR2 HCFC1 AC124276.1 CAP1 SELENOI
PEX11B IDS TLN2 DGCR2 DAAM1 KIAA0232 PRCD RNF168 CLCC1 MT2A ENC1 SENP5 CHTF18 DNMT3B ENSG00000227775 ENSG00000277108 MIR3154 ARF5 NEMP2-DT ARVCF ENSG00000279446 COX20 ENSG00000236519 PEX11A CD72
ATP5ME JPT2 SH3GLB1 MRPL28 SF3A1 CNBP EDEM3 CCDC97 SAMD3 RAB17-DT SLC12A4 MLLT1 SNORA26 NCBP1 SYS1-DBNDD2 RXFP4 ESPN SNORD95 MIR4754 ENSG00000218617 SETX ENSG00000253852 ZNF252P ZNF14 BLOC1S3
S100A11 SNAPC1 LOC105376060 MTLN ZNF213-AS1 TOP6BL SELL ENSG00000260342 ZNF185 AC009812.1 BMPR2 BCL6B TSR1 ALG9 NAGPA FLT3LG RBBP7 TSPAN3 HDGF FBXO42 NIPA2 PYCR2 ZNF816 ENSG00000228274 LINC01586
CASZ1 NOL3 LOC100128362 NRSN2 KCTD8 GNA12 CARF RPP14 RNPC3-DT SYNGR2 SMG5 EPB41L4B PHLPP1 SELENOS SPRED2 PLCD3 TAB1 AL449266.1 ENSG00000279988 TMEM115 HDAC10 ARX ANKRD40 AGPAT1 ENSG00000256377
ATP6AP1-DT LRATD2 IKZF3 ACRBP HRG ST6GALNAC2 DMAC2 RTEL1-TNFRSF6B DDX51 INAVA RPS6KL1 PPOX REEP4 RPS11 TARBP2 SNHG16 SLC35H1 AC011445.2 HK2 FBXO5 SDCCAG8 CIMIP2C TXLNA CFAP61 MAP3K2-DT
CHIC2 SLC7A11 RNU6-563P AAR2 INHBA ABCB6 CYP46A1 BMS1 PPP6R1 CTDP1 FBXO38 ATP5F1D CHRNB1 ZSWIM5 MIR6781 ATP6V0CP3 LINC01775 PRIM2 EFR3A STX4 THAP4 MIR4664 SNRPB COMMD5 TMEM219
HAUS6 GNPTG RPL32P27 NDUFS8 ENSG00000258168 LRRC37A3 CKMT2-AS1 FICD ENSG00000228782 PHF1 ARL14EP L3MBTL1 PDLIM5 RNU5A-1 ZNF585B LATS2 SRRM1 AC004069.1 TTC17 RRAGC RGN RBM48 MAST1 KCNIP2-AS1 FAM227B
ENSG00000196826 ZNF714 LINC02324 AC004584.1 DDX3X PUM1 PLAC1 ADH5 ENSG00000229388 RRS1-DT FOXA3 PRM3 BTBD2 XKR4-AS1 PIGN YWHAB RAB3D CCDC25 KRTCAP2 BLOC1S5-TXNDC5 IST1 TWF1 CNOT9 THAP1 CLN8
PET117 UXS1 SUN3 IQGAP2 CLTC PCCB C19orf12 TRIM15 ENSG00000278050 SLC7A7 CRYL1 CLN5 CCNDBP1 AC034102.3 MDH1 SMAD6 WDR1 ALKBH3 SLC45A4 CCDC40 GPBP1L1 AKAP8L UBA2 GSTCD FAM228B
HINT1 ACOX1 TMEM179 LFNG PCSK7 TRAM1 SYNM THUMPD3-AS1 RCC1L LOC101927993 LYZ DLG5 ZNF563 TSG101 MAPRE2 FAM219A PRLR NF2 ZBTB8A MZT2B KHDRBS1 BCO2 EBF4 ENSG00000267395 SYNRG
ENSG00000273345 RPL5 ZFAND4 MOK FLJ30679 PCGF3-AS1 FANCG NDUFV2 TRIM2 ENSG00000279584 FIS1 TIGD4 TPH2 HDLBP METTL27 ACP2 ZNF626 DNAAF11 PISD LPCAT4 LOC124900399 PLA2G6 INCENP LINC03011 FCHSD2
AC005523.1 SELENOP KIFC3 SORL1-AS1 PRPF40A C8G RALGAPB ENSG00000204121 ZNF568 RFFL GOLGA1 CCT8 DPH3 ZNF8-ERVK3-1 CARD8-AS1 TMEM184C GATAD2A LY6G5C ZNF548 DCK RNF19A OSBPL8 CNTD1 LINC01271 CDK5RAP1
SSR1 KLHL20 P2RY6 MIR152 SLC25A46 SYMPK SF3B6 ZNF140 TAS1R1 RGPD8 CGGBP1 DPY19L4 NAGPA-AS1 MED19 FAM86EP TRAPPC2 KDM6A LRRC51 DGKZ PPIL3 CDS2 ATXN10 AL731684.1 ENSG00000232909 TRIB1
YTHDF2 BCAS2 MPZL3 POLG2 E2F3 PYM1 VASN GPATCH8 PTBP2 AL138831.1 SLC23A2 MAPK14 BARHL1 LOC124904634 TAF5 ENSG00000260420 TM9SF2 SPG21 ZNF530 SASH1 ACYP1 ZNF202 FBXW7 POLR3F ATG2A
SHOC2 RPL7AP47 NUP35 DFFA PLS1 FAM151B-DT CAPNS1 TINF2 ST13 NUFIP1 C5orf52 GPC6 DHRS11 NHLRC3 YIPF6 ENSG00000248121 EGR1 LOC105379109 ZFHX3-AS1 PLD3 BDH2 SOX9-AS1 ADPRHL1 ERCC4 RPL10A
WDR81 TTLL5 ORC5 WIPI1 HEXIM2 LOC124900339 UBL7-DT STN1 THBS4-AS1 CEP170B HROB PEX26 MRPL51 VMP1 MARS1 TRMT112 MRPS31P5 B3GALT6 PICK1 CHD2 DCTPP1 AC145207.7 RNF186 KRT18 ZNF286B
AC012511.1 EFEMP2 CLDN14 MEIS1 SELENOOLP TOMM7 AC025766.1 AC013762.1 AMPD2 ACADM CSNK2A2 SARAF DDX19A LOC102724023 HOOK2 AQP3 SLC20A2 AC005229.4 FAM234A H4C2 IMP3 HNF4A-AS1 GTF3C5 NCAPD2 ENSG00000172014
ENSG00000258677 ASH2L CYP2W1 ENOSF1 AC015967.1 CDK17 GSK3B-DT IPO9-AS1 SLC2A9 KCNJ11 PHF5A SLC25A20 PWP1 MBD2 XXYLT1 AKR7A2 MIR4637 COG2 OXR1 SMNDC1 LGR4 GAR1 EPCIP-AS1 WDR18 KRR1
ENSG00000231988 HMGN3 CASKIN2 DHX29 ANKRD2 CDKN2C CLDN16 AC004803.1 MIPEP MIR4638 MIR4470 PAFAH2 UPRT LOC105369885 OXLD1 DUSP16 HSD17B2 TBX15 MUL1 WWTR1 MIR548X2 ADPRM AC008897.2 OAF APAF1
RNF123 POLR2G CAPRIN2 FBXO15 CSTB ENSG00000223398 ADIPOR1 RNF19B STOM ESAM OSTM1 XTBD1 DPP3 WASH2P ENSG00000283142 SLC12A2-DT GTF2H2C FZD1 RPS6KB1 PTPN23-DT LINC00862 SYT14 RPLP0 GLRX2 ENSG00000277460
ITGA2B MC5R ZNF432 SRPK1 AC093512.1 LMNB2 PROCA1 HEXD ATP5MC3 BAIAP2-DT ENSG00000258704 GHDC INTS2 ZNF596 ZNF385A AC016876.3 ATMIN ALG1L1P EIF3B TBC1D9B ENSG00000226853 NDFIP1 ZNF770 ZNF333 ENSG00000273155
PHACTR4 SARDH SLC25A19 CFB LINC02363 TRAPPC3 ATF6 CRIM1 NDUFA3 RPP38-DT AC011468.5 PKD1L2 UEVLD CDCA4 PIK3R4 ADO BTBD3 VTRNA2-1 ENSG00000004866 VKORC1 FHIP1B COSMOC SYNJ1 CABIN1 DUSP11
ATG101 ACTR2 COPB2 SRRM3 ENSG00000259900 PRH1 PRMT5-DT ENSG00000253428 TRAP1 ENSG00000232788 PCBD2 ZFP36L2 GON4L ENSG00000279362 CENPK UGT2B7 TPM3P9 RELCH ENSG00000282278 SETD5 SRPRB RRP1 CRY2 TAF1A-AS1 RBM24
FPGT FMC1-LUC7L2 TRIM47 CREB3 MRPL40 MMP15 AC007029.1 ERVK3-1 MBD5 CPEB2 COPZ1 AC145285.2 KMT5B MIR933 POLR1F SNRPE RPS28 MYG1 TLCD5 ZNF671 LINC01820 GIN1 NDUFB7 AP001625.2 PSMB9
STPG2 LOC102724877 PELO-AS1 DYNC2H1 CXCL8 ZBTB40 IRF9 PARP12 ZNF704 THAP3 MEST EME1 NFYB ENSG00000260282 AK2 SNAP23 SLC16A1 SHANK2 FO704657.1 RPL4P6 NEK2 CSE1L-DT DUSP3 GAREM1 TBC1D10A
TAF11 ENSG00000280440 EXOC2 TBC1D2B ENSG00000278013 MYL12-AS1 GOSR2 ACSF2 PHF19 THADA MARCHF8 ZFHX3 ZNF549 ENSG00000250644 C1orf74 LRRC46 BCLAF1 RFPL2 ENSG00000221990 ENSG00000266929 SNTB2 LINC02537 ENSG00000257052 TNFSF12-TNFSF13 GMNC
LINC02268 AC025259.1 CCDC92B CLDN7 SMPD4 ENSG00000259424 NCAPG2 LOC100996437 PGLS-DT RPL27A ZNF181 B4GAT1 AADACP1 PCDHGB2 RMDN2 CRELD2 SLC23A1 AGK-DT FGFR1 TMEM168 FAM114A1 PHF10 CXADR SNUPN GSS
TMEM64 ISLR2 CPSF1 AC126755.3 FKTN RCAN1 MTCH1 LINC00667 SOS2 ROBO4 LOC101929609 ENSG00000242337 MYDGF PAIP1 ZNF485 ENSG00000116957 ATP5F1A AC087623.2 BRD8 ADAM28 HYLS1 NPDC1 FANCE ATP6V0E1 ZBED8L
ENSG00000230091 FOXN2 ENSG00000270876 AKAP2 ENSG00000237166 PTRHD1 FBXO28 HAUS8 PSRC1 ACY3 ERBB2 MED12L TAF1C POP4 PRANCR MED15P9 ENSG00000120709 CORO1A NAB2 AMACR SLC25A38 EFNA1 SNX30-DT ENSG00000227398 ENSG00000245526
UBE2Q2 SLC38A10 SPOPL ZNF271P BDP1 PNPLA4 VARS1 H4C4 EHD4 OARD1 SRP68 DDN-AS1 AL451085.1 SDR39U1 ZNF701 ARMC6 RCOR3 RAD51-AS1 SCRN2 ENSG00000281571 SLC25A17 ELOA KIAA0753 ASAH2B KPNA7
TIMM21 ATP1A1 ELP1 FAM241A PPP1R8 SAMD4B CDKN2D CA13 RBM14 SRRD DIRC3 SRP72 NDUFB6 ENSG00000271849 CFAP96 RND2 ZNF818P ZNF582-DT DPF2 PPM1K TCEA1 ADORA2A IER5 VPS41 ENSG00000274086
EMC2 NUP37 DNAJC3 ALKBH3-AS1 SEPTIN9 ENSG00000196295 TRAPPC2B C9orf72 PLEKHA8P1 NFS1 ZNF800 SIRAL2 MTA2 ZC2HC1C EPS8L1 MIR4727 BIN3 ADAM17 CDKAL1 ENSG00000270299 DYNC1I2 STUB1-DT MOGAT1 ELK4 ZNF91
STARD3NL ENSG00000280151 SLC12A2 LRG1 SGO2 PRDX6 GUSBP1 ENSG00000235021 PIK3R2 ZNF277 ZBTB41 SUCLA2-AS1 ENSG00000266950 AC008406.3 ABHD17A SHC1 ANKRD26 ENSG00000255439 GEMIN7 SKOR1-AS1 ZNF891 TRIM11 AHNAK KIF20A ARMCX5-GPRASP2
SCTR-AS1 GMCL1 ENSG00000164053 PPFIBP2 OSGIN1 ENSG00000249746 PIK3AP1 PELI1 NDC1 PIP4K2C SPART LCMT2 SHBG CTNNBL1 SAPCD2 CYB561D1 ATPSCKMT FDX2 BTG2-DT VEZT GPSM2 MAF1 KCTD18 DTL SLC25A11
ENSG00000260735 CFAP65-AS1 ECSIT BLM RPS6KA4 NECTIN1 COQ4 TYRO3 FDPS DCP1A ENSG00000273189 ZNF329 MTO1 ZNF503-AS1 MCUR1 STXBP2 FSIP1 PROCR KCP UBN2 TESMIN SH3BP4 RNF2 DNAJC27 TXNDC11
STK33 TNFSF12 TRGV1 PRR29 LOC100506474 AC004908.2 SLC43A1 SPINT2 RNF215 TGFBR3 POGZ PPP1R11 CHN2 BRSK1 SLU7 MIOS ENSG00000176700 RWDD2B DDIT4-AS1 LOC100506235 AP003119.3 KLHDC8B ABRAXAS1 ZNF780A ENSG00000264545
PLPP1 ANKRD23 MAD2L2 ENSG00000273184 SUN2 HP MED20 ENSG00000272677 PLEKHG6 EMSY WDR11 NUDT8 HRCT1 URM1 POP1 LHPP HNRNPLL GRB2 ENSG00000257878 LINC01843 RPS15A PDCD2L PLEC CLSTN1 PEX7
PHF11 GYS1 ST20-MTHFS VPS9D1 PANK2 LOC283683 ENSG00000272104 IL5 ZKSCAN2-DT MIR1322 ENSG00000259053 PPP1R12A ICAM1 PANK3 POU4F1 BROX SNRPA ICAM4-AS1 ENSG00000167807 DGUOK NR3C2 RIOK3 EHBP1 LINC01909 RUSC1
HIF1AN RRP8 ZNF8 LOC124903031 NSUN2 OPA3 LOX C2CD4A ENSG00000231207 BCAS3 AL135999.3 ERLN FRG1HP ENSG00000259522 ZBTB34 RN7SKP193 CFAP52 S100A4 MIR7-3 AL008718.2 AATF LTV1 INO80C ZNF106 PIPOX
LEMD2 AC027644.3 ALDOC ZNF582 TFE3 ZBTB4 TTLL11 CTNND1 ENSG00000238279 JDP2 RBBP8 RABGGTB ZNF396 EFNB1 CMPK1 MAN1B1 ENSG00000260742 AC074286.1 POLR2J3-UPK3BL2 CHMP6 MMUT AVPI1 LARGE1 MYCN TMED1
MTIF2 GPCPD1 KIFC1 SUSD2 SLC22A23 ZNF674-AS1 ZNF280C TEX48 ATP1A1-AS1 ENSG00000227702 RGS4 PDGFRB PARP10 SLC25A47 ENSG00000251131 CYP4F12 MCMBP TMEM87A DDR1 COMMD10 DSP STAP2 TSLIG3B RNU1-2 PCSK6-AS1
FRG1CP MDH1B POLH PRPF8 ENSG00000182912 ANKRD65 RND1 ZNF81 CNOT6 FBXW2 COX8A PLEKHH1 CXCL17 ILF3-DT AC008434.1 RNVU1-7 LRRC47 ENSG00000269307 PNPT1 ZNF767P TMEM131L AP1G1 SLC5A6 TEP1 MIR3663
RBBP6 EYS ENSG00000267416 SMARCAL1 SLC71A3P ENSG00000271853 SFXN4 POC1A GNB5 MIR320A ZNF776 ZNF436 MICAL3 WBP2 KIF2C CHLSN C5orf15 PIEZO2 RPIA PPIH DTX3L PRIMPOL MST1R ACAD8 MTG2
APOA1 MXD4 ADAM22 SLC35G1 CREBRF ABALON SEC22B SDF2 MIR3131 GNG5 CAMK2D CYP2E1 ANKRD19P PDSS1 TCEANC2 SNX1 RNA5SP456 ENSG00000259564 BUD23 AL161937.1 MYO1B APOC2 SNAPC4 PCF11 ATIC
FZR1 P3H3 TSEN15 ITGA3 PEX12 OAS3 SNX16 GMDS ZNF3 ENSG00000267422 SESN1 IRF3 LINC00654 HDAC4 FER FBXO10 FANK1 RETSAT RPP40 ENSG00000188002 CCDC18 PITPNC1 AC024267.6 RPL14 KDM5A
ZNF689 TGFBI TEX30 MITD1 UGGT1 BAZ2B ENSG00000247570 GATA6-AS1 COMMD2 HSDL2 DDX60L ENSG00000257808 GON7 SRP19 COL9A2 ENSG00000214265 LINC03064 SLCO2A1 TBC1D13 PPP1CB ENSG00000186184 CPLX2 DCTN6 CHID1 DEDD
ARV1 ATXN2 ENSG00000259641 AC005696.1 ZC3H18 GCNT2 ARHGEF17 LAMTOR4 MED14 OSER1 LRPPRC ENSG00000100101 ENSG00000235308 TMEM237 GLUL AC100791.1 LINC00857 ZNF317 SCAMP1-AS1 GTF2F2 FBXO33 ZNF74 LARP1 ADGB-DT PIK3CA-DT
SH3GL1 ENSG00000263627 HPS5 BCAT2 CEP192 MAEA PCYT1B PIWIL4 PRIM1 PRAP1 TMEM216 DCUN1D4 PTCD2 ENSG00000167774 ENSG00000262728 PRTG ZNF285 DIDO1 CPNE1 PRKRIP1 CARMIL1 SERINC5 MICU1 SMU1 ENSG00000261886
ANAPC2 PIERCE2 FAAP20 DUSP28 ZPLD2P MSANTD3 IL17F KIF4A ENSG00000277112 HMGCR ID3 ORMDL3 TRIM4 STMN1 EYA3 CASP3 AC103952.1 CFAP184 ALG3 POFUT1 ENSG00000141979 RHOB HEMK1 ARHGEF3 PCNX3
ENSG00000263063 COG3 RRM1 STXBP5L ATAD1 ZNF527 MAFA OAZ3 AC233992.3 VRK3 PTPN11 ENSG00000245330 C9orf78 ENSG00000214347 DDX41 PEX19 NRM SERPINA7 SMIM12 SPACA5 PDXP ENSG00000277511 PPT1 ENSG00000224321 STX6
ENSG00000283528 RCN1 RBMX HABP4 CTNS LCN12 ASAP2 Z82244.2 ENSG00000244879 IL6ST-DT WBP11 OGG1 ENSG00000253917 PMS2P3 ANKRD17 MIR3912 ATG4C ENSG00000261459 CPQ PSMB1 FAM174C NUDT6 BRF1 TBCEL GSE1
ZFPM1 ENSG00000237193 SDHAF2 PPAN WWTR1-AS1 MLH3 SPHK2 BPNT2 ACTMAP EIF4EBP3 LGI4 NHLRC2 ZNF18 ANKRD13D AKAP11 LRWD1 UBXN11 CAPZA2 FASTKD2 ENSG00000257488 ELK3 GRHPR NKRF GPR108 HEXIM1
AC002310.2 SRBD1 MCL1 AL354892.2 IBA57 RALGAPA1P1 ZNF345 FKBP2 SNORA21 ZC3H15 ELOB SIAH2 ENSG00000228043 KBTBD7 CEBPG ENSG00000257155 TGM2 MED21 PGBD1 SBDS ENSG00000227492 BRMS1L XYLB OLMALINC ANKEF1
IFTAP ENSG00000283196 HASPIN FANCA SLC49A4 CIRBP RSPH14 GLRA2 PRKCZ-DT MRPL47 RANBP3-DT DBP CIB2 ERCC6L2-AS1 ZNF771 ENSG00000266969 ENSG00000281311 ALDH1A2 ZNF606 USP7 ZBED4 FAM237A SIRT4 COX16 ACSL1
FAM20C GALNT12 RMI2 KIAA1671 UBE2N COQ5 GPATCH2 HM13 FBXO43 KCTD20 FRG1BP SPDL1 MIR3180-5 IDUA ENSG00000280426 NKPD1 ENSG00000226239 DNPEP-AS1 MCCC1 TNFAIP1 TMEM170B MYO9B PAK4 ENSG00000250282 NFE2L2
MX1 ZIK1 HYPK EPN1 NKTR CLASP1 ERO1B ENSG00000226445 IFNGR1 PLIN4 CEP78 ENSG00000250362 QSOX2 CIBAR1 DRC12 LOC124903567 XAB2 ENSG00000233509 MAP2K4 AIRIM SDC1 ZNF286A RPS6KB2 LOC101929270 LOC124902280
ABCC6P1 ZNF429 TTC28-AS1 LARS1 RB1-DT NAP1L4 DUS4L IFFO2 STX5-DT ENSG00000260526 ODAD4 AC087239.1 IFT38 UMPS HPX PPA1 INO80B CENPE AC078962.3 AXIN2 B3GNT7 SIVA1 CNOT1 RP9 TOMM40
COQ7-DT AP4E1 MED9 ZNF799 NPTN LMNB1 MED1 GOLGA8B ATP6V1H AZGP1 ZNF862 AP3B1 CZIB MAN2A1 ENSG00000272663 KIAA0513 TFIP11-DT ARMH1 AC121761.2 DPP8 ITSN2 MAP2K3 SYT5 PURPL FHL3
TPI1 MYLIP HEBP1 GTF2H4 ENSG00000258620 SPICE1 ABCE1 PUM3 TBX3 MIR449C NR2E1 NR1H2 KLK2 CCDC150 FBXL19 EPHA2 LNCATV PDXP-DT MYH9 ENSG00000197536 DGCR8 C12orf43 G3BP2 FMNL2 TMEM39A
UCHL3 OTULIN APOBEC3G TPRKB CDK13 MIR1302-3 ENSG00000276991 ENSG00000170089 SOBP NT5DC4 ZNF324B ENSG00000249740 ENSG00000111671 ARL15 TOE1 RNU6-745P THYN1 TYK2 NRBF2 TOB1 ITFG2 LOC127814295 BORCS7 RNFT2 MBNL3
ZNF544 LINC03065 P3H1 ZNF600 DEFB121 DCBLD2 GFM2 AL691403.2 ENSG00000227540 PTRH1 FEZF1-AS1 PSME3 ZNF274 AC093503.1 HEATR5A-DT CISH AC010913.1 RPS14 STX10 RANBP2 ENSG00000228903 CCDC71 RPAP2 CUEDC2 PDRG1
AC025262.1 BCL6 C6orf120 MGME1 AC022784.3 LINC01276 NUDT9 ARFGAP1 TFEB DHRS3 PARPBP CEP250 CCDC171 AC105137.2 SRD5A3 CSNK2A1 ADNP DCAF1 DCXR-DT LRRD1 ENSG00000263293 CLCN3 ENSG00000262587 BCL7C CCDC24
NUP133 OSGEPL1-AS1 MCPH1 PGM3 NUP85 CLGN RPL23 POLR2B RMRP ENSG00000279257 CRTC3-AS1 HSPA1B CISD3 MYO3B-AS1 TVP23B TGFA PPIL2 ZBTB21 GIGYF2 SEPTIN10 TSC1 ENSG00000279407 SNHG32 TUBE1 CCZ1B
RTBDN SLC30A6 CISD1 CEBPZ SLC17A9 ENSG00000251209 ADGB LCMT1-AS1 ZNF875 HOMER2 ENSG00000267340 SRSF4 RPL15 ENSG00000260101 CSNK1G2 LENG8 SVOP GOLGA7 PLCH1 ZNF768 RPL37A PPT2-EGFL8 LIMK1 ZCWPW2 MTUS1-DT
MAP4K2 PLIN2 MTMR14 ZNF283 PLPBP LYSMD4 PSMC4 GPRC5B LIAT1 LOC101927377 EMX1 ENSG00000246889 MYL5 PKN1 AP1S1 IFT20 FRMD8 APMAP GPS1 ITGAE NIF3L1 BCR TMUB2 PIP5KL1 DDX59
HMGN5 UBL7 WNK1 INTU MRPS30 SF3B3 MAU2 AP001107.3 CDC14A TBC1D1 SKI RAPGEF3 NLRC4 LAMTOR3 MRPL55 ZFP36L1 ENSG00000115239 ZNF221 MTFR2 DTWD2 PSMA5 NHLRC1 MRPS25 FDX1 EARS2
SLC39A13 ENSG00000269859 CERS4 BORA HNMT LAMB2 GSR TOR1A PIK3R3 ENSG00000245958 LINC02453 TMEM97 MBLAC2 TCF12 AGBL2 UBTD1 MECR AC145124.1 POMZP3 DICER1 CPNE2 EFCAB10 TACO1 KLK6 PYGO2
FERRY3 KMT5A ARL6 RNU6-9 ENSG00000235280 ENSG00000271495 CGRRF1 PIM3 GAPDH THOC1 LMNB1-DT TMCO1 CCDC112 LMF2 PSMG4 ENSG00000259910 SNORA24 ZNF426-DT WDR19 CDH23 SGPP1 CIAPIN1 AC010504.1 ENSG00000214646 KCTD6
ZNF30 PPP4C ARHGAP4 DDIT3 MRPS21 DNAJC25-GNG10 SMARCAD1 DSTYK TYW5 ENSG00000220412 SYT4 ZNF175 GPR155 IRAK4 NRIP1 PIK3IP1 UTP4 TRIM56 PCDHB2 DMGDH FZD4-DT LOC124906195 MAP1LC3B KPNA4 CYP24A1
LOC100505985 XPO7 TBC1D32 NOLC1 SLC25A4 TMEM147-AS1 STAT6 MYO1E CIMIP5 YAE1-DT ZNF385C ZNF892 ROMO1 ENSG00000255508 ADH6 FUOM CHMP4A STIM2-AS1 ISG20L2 TDRP RTF2 APOL1 CREG2 FST LOC124900375
KRT7 METAP1D CDH24 CDC42SE1 NOL9 ENSG00000259826 XRCC2 CREBL2 GPAA1 ENSG00000231533 EXT1 IGFL4 EIF4A1 SLCO2B1 ENSG00000279901 PSME2P3 ZNF444 ENSG00000232065 MICAL2 GUF1 WNT3 MUTYH HNF1A TMEM272 BOLA3
CHCHD5 HEG1 RXFP3 CHMP1A SRSF1 ZMAT2 VSNL1 BTN3A3 CKLF-CMTM1 NCBP2 ENSG00000260778 NHSL1 TMEM248 TMEM43 PIF1 PPP1R42 PHAF1 GSTO1 CFAP119 AC006974.1 ZNF280B FDFT1 RPL21P42 ACOT6 ZNG1B
ACE AC026202.2 ENSG00000255517 FAM86B3P ANAPC5 CEP95 ZNF792 LOC105377134 ENSG00000230185 PPM1M ACTG1P25 DNASE2 AQP7 APP-DT LYPLAL1-DT LOC105372165 CDK18 NDUFV1-DT LOC105370103 EOLA1-DT VPS53 HDDC3 ENSG00000235790 ACBD5 ENSG00000271538
MAP4K3 ENSG00000272969 ONECUT1 AL109811.4 BRD7 PACC1 NCMAP ENSG00000226944 SMG1P5 RPS20P28 PBXIP1 LEFTY1 AC018926.2 IMMP2L CSNK1D CYB5D2 MGAT4B ICMT KANTR TIMM10 TNFRSF8 PDPR AC040914.1 GADD45B GALNT4
CD27-AS1 C10orf143 SLC41A2 ACBD3 ZNF280A BUD13-DT TAF1 PNPLA3 ARHGEF39 SYF2 ZNF624 NSD3 USP37 MAGED1 ATAD2 NAA50 NDUFA6 MRPS28 BMS1P4-AGAP5 VSTM2A TTC21B CCT3 EIF2B5 SPAG8 AC011466.1
TMEM123 DNAJC14 LRP11 SYT1 ALB ENSG00000247735 TSPYL1 RBM23 HTT-AS RPP25L A2M HSP90AA1 ENSG00000228323 GORAB CHMP4B MATN1-AS1 ACAA1 LPCAT1 SEC61B APEX2 AC004156.1 ZBTB6 PI4KA OBI1 MAP3K3
CMC1 RPL7 MIPEPP3 ZSCAN5A GPR176-DT AL592071.1 PRKD2 RARS1 SEPTIN2 ZNF426 KCNQ2 ENSG00000259060 ARIH1 SNORD54 TTLL12 YAF2 ZFP30 GABPA ODF2 ABCC5 PNKP AC002310.4 KCNC1 DOCK4 PDIA4
ZDHHC5 UBA6 STRADA FBXO31 ZDHHC3 XRCC1 INTS4 HAAO PPP6R3 TRMT5 INTS1 DHX33 C4BPA ELAVL1 NPW ENSG00000253549 MIR4530 NEU1 MIR145 OTUD5 BRAF SDK2 CD2AP RNF214 TRIM74
CAMTA2 SLC28A1 PYGL EMC8 UHRF2 DDHD1-DT COG8 HVCN1 MR1 BACE1 ENSG00000228791 ACO2 YY1 SMPD2 UTP23 RC3H1-DT BRD4 ENSG00000139323 ZNF235 ZFAND6 LARP4 GPN1 ENSG00000225138 SLC35A4 ARFGEF2
RNFT1-DT ZNF621 URB2 SEZ6L LOC101930100 ETFRF1 DENND5B-AS1 ERV3-1 ADAM15 ENSG00000253047 SLC8B1 PIGF SOX18 KIF5A AIG1 MAT1A HINT3 TCAF1 WRAP73 DEPDC1 TBC1D22B ENSG00000269590 RBMS1 YTHDC1 CPNE3
EIF2B3 RAB3GAP2 PDCD6IP ENSG00000272438 ZNF468 COXFA4L3 RSBN1L ENSG00000268790 ENSG00000259943 TDRD3 PLXNB1 CCR10 FGF21 DDX42 SPACA6 DPY30 SCNN1G DBF4B HIP1 ENSG00000215447 FOXO1 F2 CAPN7 TLCD3B SLC35B3
ZNF526 MIR5188 TOPORS HCG15 WARS1 TTC31 MXD1 SDHAF3 COPS9 PEPD AC010997.3 LMBR1L TTC12 AC015802.5 FBXL3 ZNF610 SAR1B DIPK1A SRRT F11 TPGS1 HACL2 AP5Z1 NOX5 ENSG00000261147
FOXQ1 SRGAP2 RBM45 ZMYM5 CIRSR NT5C IGF2R INPP5F KLHL24 OTUD6B-AS1 TBX6 CASP10 NUDT19 AL591222.1 RRS1 TMC8 ENSG00000279140 EEF1B2 RAB42 ERI3 ZBBX LUC7L3 MRPL30 TECR TAF1B
DSC2 ENSG00000263020 DXO ABR RNGTT TECPR2 GCLC SPTBN1 SKIDA1 MGRN1 LINC01293 SP3 THBS4 JUN TXN2 RAN TUFM EML3 H4C8 ZNF410 LRRC59 TRMT2A WWP2 CLCN6 POGLUT1
C1QTNF1 SLC3A2 TAT-AS1 AMDHD1 BAP1 PGAP1 GGT6 C1RL XPO4 GPR160 YKT6 TMEM127 AKAP9 REP15 ZNF334 DDX52 STK38 CNOT7 WHRN GTSE1 TP53TG5 CCDC77 AC011498.1 DDX5 PPCS
OMA1 PDE6D ENSG00000264668 ANKRD1 SCN2A MRPS2 AL009181.1 TTC6 RPSAP31 PIGQ AC015802.4 FBXO30 DEAF1 UNC80 ZNF628 DNAJC13 MTRF1 SUPT4H1 RNF149 SEH1L RRN3P3 ZNF200 TAF15 BIRC6 CLCN7
AC007663.3 HNRNPA0 SYAP1 SLC28A2-AS1 ENSG00000264920 AHCTF1 ENSG00000225506 MIR5091 AC099508.1 FITM2 ARMC7 EPS8L3 CCZ1P1 TSTD2 AC114956.3 NOP9 SH3BGR SRSF2 ZC4H2 PRKCQ-AS1 C19orf48P MYL12B DNAJC18 RABL3 ZSWIM3
AKR1A1 GTF2H3 DIS3 SDCBP DNTTIP2 ENSG00000249661 MOGAT3 CD300LG MIS18A-AS1 FBH1 GPR146 AC025165.4 MAN2A2 WHAMM ENSG00000182621 ENSG00000257252 TM4SF19-AS1 KDF1 LARP4B-DT ENSG00000268643 PDE2A VARS2 ZCRB1 ASB16-AS1 BNIP2
RRP7BP KDM7A DCTD MIB1 FLAD1 KAT7 FOXC1 AC008734.2 TPM1 PRR14L KRTAP3-1 CDK12 SCP2 FAAH2 ENSG00000264630 GRB7 THAP2 NFYA GPHA2 DHX35 ENSG00000258999 RPA3 TRMT44 RN7SL513P SLC17A6
METTL8 TRMT6 ENSG00000274605 CCDC9B GTF2IRD1P1 ASB6 APLF SRSF5 LPAR5 DOK6 AC022007.1 PLXNB2 KLHL8 PPIG PCLAF SUB1 INPP5K C9 GRK2 SIL1 AC005786.2 SNRPF ABHD13 ENSG00000225446 ZBED5
KIF22 ING5 ENSG00000242198 SQLE NMNAT1 SDHAP3 PALM RNA5SP21 SRCAP TEAD2 TLE3 ACTR1A IL11RA LSM10 RNASEK-C17orf49 AL049780.2 SNORA80B DCLRE1B AP001267.1 NOL4L AC005224.1 EIF4H MAGEF1 COPE RBM26
ARHGAP5 HNRNPR VAMP1 PDCD6 KLHL32 LINC01287 CORO1B PPP1R3D AC015795.1 ENSG00000258404 PYGB ENSG00000260018 TCEA3 DENR GKAP1 UICLM CIC PSMA2 HSF1 TNFRSF21 MADCAM1 PROX1-AS1 TRIO BCKDK RNFT1
RAB11FIP5 METAP2 PRSS35 RAB31 NBPF15 POGK EPM2A-DT CHAMP1 DNAAF4 RPAP3 OSGIN2 ZBTB46 UBXN6 SMS CASC2 IDH3G CEP164 RLIG1 PSME1 ARPC5 AL356488.2 AGAP1 GUK1 BZW2 PUS1
PGAP2 UBALD1 PTPRH USP40 SNORA16A AL513165.1 CCDC192 PIKFYVE F10 ENSG00000254860 STK25 BPTF AC009118.2 PTP4A2 KIAA1143 STK16 WDR55 ZBTB14 RNU5E-6P SRP14 C5orf63 CATSPERG GPANK1 RNF6 MAP3K7
PSMC2 VEZF1 TTC33 AC020891.2 HPS1 FBXO34 VPS37D ARHGAP31-AS1 PHKA2 DHRS7B AJUBA PPIB SOX13 HMGCS1 CNOT3 SNHG26 TTC16 ESYT2 CIT PSMA6 CLK4 E4F1 ENSG00000272162 DRC3 ICAM4
ARID1A PSMG3-AS1 LINC01558 PKD1 CSPP1 AC092807.3 TMPOP2 WDR43 CLINT1 HIBCH ANKRD36 HOXA10-HOXA9 PIGM PIGBOS1 FTCD GATD3 ALG8 DDRGK1 ENSG00000270177 ZNF562 PPP2R5D ADSS2 PMEL AVIL BCL2L12
NCEH1 KAT2B TKT TMEM186 ENSG00000278951 AK6 ENSG00000280302 MIS18BP1 ENDOG AL359710.1 ENSG00000227110 TRIAP1 UBB RABGAP1L ENSG00000266955 PDK2 PLXND1 Z99572.1 COQ7 DHTKD1 TPRA1 ENSG00000225727 AC020978.4 TTC19 MCAT
AC018761.2 NELFA RBFA ZNF813 LOC124900430 SETD6 IQCE MNAT1 ENTPD1-AS1 PITPNA TNFAIP3 EML2 ALG1 UBFD1 ACSL6-AS1 LMAN1 HMG20B GDAP2 ACTR6 NUTM1 DEPDC1B BEST1 TM7SF3 GOT2 ENSG00000197912
ENSG00000224086 SULT6B1 CCDC159 RBM15 RNF167 MAPK8IP1 ENSG00000225728 MAGOH-DT ADCY10 PER3 FUZ AGGF1 RABGEF1 RPL26L1-AS1 PIK3C3 ARHGEF2 PRRC2B SLX9 CCNE2 HNRNPH2 ANAPC11 MIR34AHG SECISBP2L EGOT HSPA14
ABCC10 GPN3 ARHGDIA DDX50 VEGFA ENSG00000261202 AC073389.1 TSPEAR-AS1 KBTBD6 BCKDHA AC004839.2 DNAJB13 ENSG00000277986 AL583839.1 TJAP1 PEX5 SGK2 STPG1 FRG1JP CDH13-AS2 CHKB RPL9 GFI1 SLC25A24 LINC00853
TMEM214 TTC12-DT BATF2 GNAT1 CELF1 DISP2 CEP89 RPL41 ZNF616 ENSG00000223734 EIF4EBP2 AC011005.4 AC243571.2 AC026471.1 RAG1 TRMT10B TRIM62 SPAG16 ZBED5-AS1 MRPS14 ARPC2 ZNF266 RPL24 ENSG00000261485 CWC15
